Organism: Rattus norvegicus
Source: Gene Ontology annotations
Aspect: biological process
Evidence codes: IEP expression pattern

Genes annotated directly (3):
- Cyp2b1 (cytochrome P450, family 2, subfamily b, polypeptide 1): involved in, IEP PMID:17086701
- Icam1 (intercellular adhesion molecule 1): involved in, IEP PMID:20951496
- Muc5ac (mucin 5AC, oligomeric mucus/gel-forming): involved in, IEP PMID:17590487

GO term: response to sulfur dioxide
Any process that results in a change in state or activity of a cell or an organism (in terms of movement, secretion, enzyme production, gene expression, etc.) as a result of a sulfur dioxide (SO2) stimulus.
Identifier: GO:0010477
Parent terms: is a response to oxygen-containing compound
